# shelterin complex

Organism: Xenopus laevis
Source: Gene Ontology annotations
Aspect: cellular component
Evidence codes: IEA electronic annotation

A nuclear telomere cap complex that is formed by the association of telomeric ssDNA- and dsDNA-binding proteins with telomeric DNA, and is involved in telomere protection and recruitment of telomerase. The complex is known to contain TERF1, TERF2, POT1, RAP1, TINF2 and ACD in mammalian cells, and Pot1, Tpz1, Rap1, Rif1, Rif2 and Taz1 in Saccharomyces. Taz1 and Rap1 (or their mammalian equivalents) form a dsDNA-binding subcomplex, Pot1 and Tpz1 form an ssDNA-binding subcomplex, and the two subcomplexes are bridged by Poz1, which acts as an effector molecule along with Ccq1.

Genes annotated directly (3):
- tinf2.L (TERF1 (TRF1)-interacting nuclear factor 2 L homeolog): part of, IEA
- acd.S (ACD shelterin complex subunit and telomerase recruitment factor S homeolog): part of, IEA
- acd.L (ACD shelterin complex subunit and telomerase recruitment factorL homeolog): part of, IEA

Identifier: GO:0070187
Synonyms: Pot1 complex; Pot1-Tpz1 complex; telosome
Parent terms: is a nuclear telomere cap complex
